Organism: Drosophila melanogaster
Source: FlyEnrichr library GO Biological Process 2018
Set type: genes annotated to a Gene Ontology biological process

Genes (13):
Egfr, rho, Dr, tup, Raf, vn, dsh, wg, ara, dpp, sgg, msk, salm

Gene set: wing and notum subfield formation (GO:0035309)
